# Intention tremor

Organism: Homo sapiens
Source: DisGeNET, all sources
Class: Sign or Symptom

Score 0.1 to 0.3 (12):
- ATXN2 (ataxin 2)
- CACNA1A (calcium voltage-gated channel subunit alpha1 A)
- ERCC8 (ERCC excision repair 8, CSA ubiquitin ligase complex subunit)
- FMR1 (fragile X messenger ribonucleoprotein 1)
- MAOA (monoamine oxidase A)
- MECP2 (methyl-CpG binding protein 2)
- AFG3L2 (AFG3 like matrix AAA peptidase subunit 2)
- ABHD12 (abhydrolase domain containing 12, lysophospholipase)
- XPNPEP3 (X-prolyl aminopeptidase 3)
- PYROXD1 (pyridine nucleotide-disulphide oxidoreductase domain 1)
- PPP1R15B (protein phosphatase 1 regulatory subunit 15B)
- SLC6A17 (solute carrier family 6 member 17)

Score below 0.1, mostly text-mined (8):
- LY6E (lymphocyte antigen 6 family member E)
- PPP2R2B (protein phosphatase 2 regulatory subunit Bbeta)
- ATXN3 (ataxin 3)
- UBE3A (ubiquitin protein ligase E3A)
- CUL4B (cullin 4B)
- FIG4 (FIG4 phosphoinositide 5-phosphatase)
- GJC2 (gap junction protein gamma 2)
- SCYL1 (SCY1 like pseudokinase 1)

UMLS: C4551520
